GO term: DNA synthesis involved in DNA repair
Species: Pseudomonas aeruginosa PAO1
Database: Gene Ontology annotations
Description: Synthesis of DNA that proceeds from the broken 3' single-strand DNA end and uses the homologous intact duplex as the template.
Identifier: GO:0000731
Parent terms: is a DNA biosynthetic process; part of DNA repair
Aspect: biological process
Evidence codes: IBA biological aspect of ancestor

Genes annotated directly (3):
- PA0787 (hypothetical protein): involved in, IBA
- PA2613 (recombination factor protein RarA): involved in, IBA
- recF (DNA replication and repair protein RecF): involved in, IBA
